ATPase-coupled intramembrane lipid carrier activity
Bos taurus, Gene Ontology annotations

Catalysis of the movement of lipids from one membrane leaflet to the other, driven by ATP hydrolysis. This includes flippases and floppases.

Identifier: GO:0140326
Parent terms: is a intramembrane lipid carrier activity; is a ATP-dependent activity
Child terms with annotated genes: flippase activity (12); floppase activity (13)
Aspect: molecular function
Evidence codes: EXP inferred from experiment; IBA biological aspect of ancestor; IEA electronic annotation; ISS sequence or structural similarity

Genes annotated directly (3):
- ABCA4 (ATP binding cassette subfamily A member 4): enables, EXP PMID:22735453; IEA; IBA
- ATP8A1 (ATPase phospholipid transporting 8A1): enables, IEA; ISS; IBA
- ATP8A2 (ATPase, aminophospholipid transporter, class I, type 8A, member 2): enables, EXP PMID:19778899; EXP PMID:22307598; EXP PMID:24706822; EXP PMID:26592152; 3 more

Genes annotated directly: enables, IEA (12):
- ABCA1 (ATP binding cassette subfamily A member 1)
- ABCA7 (ATP binding cassette subfamily A member 7)
- ABCB4 (ATP binding cassette subfamily B member 4)
- ATP10A (ATPase phospholipid transporting 10A (putative))
- ATP10B (ATPase phospholipid transporting 10B (putative))
- ATP10D (ATPase phospholipid transporting 10D (putative))
- ATP11A (ATPase phospholipid transporting 11A)
- ATP11B (ATPase phospholipid transporting 11B (putative))
- ATP11C (ATPase phospholipid transporting 11C)
- ATP8B2 (ATPase phospholipid transporting 8B2)
- ATP8B3 (ATPase phospholipid transporting 8B3)
- LOC112441535 (phospholipid-transporting ATPase IG-like)

Genes annotated directly: enables, IEA; IBA (6):
- ATP9B (ATPase phospholipid transporting 9B (putative))
- ATP8B4 (ATPase phospholipid transporting 8B4 (putative))
- LOC536660 (phospholipid-transporting ATPase IB-like)
- LOC516849 (phospholipid-transporting ATPase FetA)
- ATP8B1 (ATPase phospholipid transporting 8B1)
- ATP9A (ATPase phospholipid transporting 9A)

Further genes annotated to more specific terms (6):
CDC50B, ABCA2, ABCG1, ABCA3, RFT1, ABCB1
